GO term: neuron cellular homeostasis
Species: Macaca mulatta
Database: Gene Ontology annotations
Description: The cellular homeostatic process that preserves a neuron in a stable, differentiated functional and structural state.
Identifier: GO:0070050
Synonyms: neuron maintenance
Parent terms: is a cellular homeostasis
Child terms with annotated genes: synaptic vesicle lumen acidification (13); regulation of presynaptic cytosolic calcium ion concentration (3)
Aspect: biological process
Evidence codes: IEA electronic annotation; ISS sequence or structural similarity

Genes annotated directly (1):
- TYRO3 (TYRO3 protein tyrosine kinase): involved in, IEA; ISS

Genes annotated directly: involved in, IEA (12):
- AIM2 (absent in melanoma 2)
- CHMP2B (charged multivesicular body protein 2B)
- CHRNA1 (cholinergic receptor nicotinic alpha 1 subunit)
- DCTN1 (dynactin subunit 1)
- FGGY (FGGY carbohydrate kinase domain containing)
- HAAO (3-hydroxyanthranilate 3,4-dioxygenase)
- MAP1A (microtubule associated protein 1A)
- PRKAA1 (protein kinase AMP-activated catalytic subunit alpha 1)
- SLC8A2 (solute carrier family 8 member A2)
- TAOK1 (TAO kinase 1)
- TMEM175 (transmembrane protein 175)
- TSC22D4 (TSC22 domain family member 4)

Further genes annotated to more specific terms (16):
ATP6AP1, ATP6AP2, ATP6V0A1, ATP6V0A4, ATP6V0D1, ATP6V1B1, ATP6V1B2, ATP6V1C1, ATP6V1D, ATP6V1G1, ATP6V1G2, ATP6V1G3, ATP6V1H, CNR1, KCNH1, SV2B
